hsa-miR-146a-3p
Homo sapiens, DIANA-TarBase v9

Targets supported by PAR-CLIP (102):
- TYW1 (tRNA-yW synthesizing protein 1 homolog)
- ITGB8 (integrin subunit beta 8)
- HECTD1 (HECT domain E3 ubiquitin protein ligase 1)
- STRN (striatin)
- DHX9 (DExH-box helicase 9)
- UVRAG (UV radiation resistance associated)
- ZC3H12C (zinc finger CCCH-type containing 12C)
- ERC1 (ELKS/RAB6-interacting/CAST family member 1)
- CAPN3 (calpain 3)
- AFF1 (ALF transcription elongation factor 1)
- NCKAP1L (NCK associated protein 1 like)
- PANK3 (pantothenate kinase 3)
- NFAT5 (nuclear factor of activated T cells 5)
- CDK17 (cyclin dependent kinase 17)
- GLS (glutaminase)
- GPSM3 (G protein signaling modulator 3)
- EEF2K (eukaryotic elongation factor 2 kinase)
- MBTD1 (mbt domain containing 1)
- PPP3R1 (protein phosphatase 3 regulatory subunit B, alpha)
- GNAS (GNAS complex locus)
- PGRMC2 (progesterone receptor membrane component 2)
- STK38L (serine/threonine kinase 38 like)
- PPP1R21 (protein phosphatase 1 regulatory subunit 21)
- UBE2E1 (ubiquitin conjugating enzyme E2 E1)
- LCORL (ligand dependent nuclear receptor corepressor like)
- SCAMP2 (secretory carrier membrane protein 2)
- CSE1L (chromosome segregation 1 like)
- CCNL1 (cyclin L1)
- NSG1 (neuronal vesicle trafficking associated 1)
- KDM5C (lysine demethylase 5C)
- TTC13 (tetratricopeptide repeat domain 13)
- TNPO1 (transportin 1)
- YARS1 (tyrosyl-tRNA synthetase 1)
- BRCC3 (BRCA1/BRCA2-containing complex subunit 3)
- SNX9 (sorting nexin 9)
- FLNC (filamin C)
- NR2C2 (nuclear receptor subfamily 2 group C member 2)
- NARS1 (asparaginyl-tRNA synthetase 1)
- BIRC3 (baculoviral IAP repeat containing 3)
- PLAGL2 (PLAG1 like zinc finger 2)
- BTG2 (BTG anti-proliferation factor 2)
- ZFX (zinc finger protein X-linked)
- YES1 (YES proto-oncogene 1, Src family tyrosine kinase)
- H2BC21 (H2B clustered histone 21)
- TFB1M (transcription factor B1, mitochondrial)
- CYP2R1 (cytochrome P450 family 2 subfamily R member 1)
- AHSA1 (activator of HSP90 ATPase activity 1)
- SPEG (striated muscle enriched protein kinase)
- ATP2B1 (ATPase plasma membrane Ca2+ transporting 1)
- F13A1 (coagulation factor XIII A chain)
- TRAK1 (trafficking kinesin protein 1)
- CHERP (calcium homeostasis endoplasmic reticulum protein)
- RC3H2 (ring finger and CCCH-type domains 2)
- MAT2A (methionine adenosyltransferase 2A)
- FNIP2 (folliculin interacting protein 2)
- HDAC7 (histone deacetylase 7)
- RAD54L2 (RAD54 like 2)
- LTA4H (leukotriene A4 hydrolase)
- RAB14 (RAB14, member RAS oncogene family)
- HIF1AN (hypoxia inducible factor 1 subunit alpha inhibitor)
- SLC8A1 (solute carrier family 8 member A1)
- RBM47 (RNA binding motif protein 47)
- KIF13B (kinesin family member 13B)
- SARS1 (seryl-tRNA synthetase 1)
- MAPRE1 (microtubule associated protein RP/EB family member 1)
- XIAP (X-linked inhibitor of apoptosis)
- ZNF346 (zinc finger protein 346)
- RFX3 (regulatory factor X3)
- H3C10 (H3 clustered histone 10)
- P2RY10 (P2Y receptor family member 10)
- ANKRD13A (ankyrin repeat domain 13A)
- ZNF12 (zinc finger protein 12)
- MYO18A (myosin XVIIIA)
- MIER3 (MIER family member 3)
- POLD1 (DNA polymerase delta 1, catalytic subunit)
- UHMK1 (U2AF homology motif kinase 1)
- EDEM3 (ER degradation enhancing alpha-mannosidase like protein 3)
- H2BC8 (H2B clustered histone 8)
- SERTAD2 (SERTA domain containing 2)
- VWA3B (von Willebrand factor A domain containing 3B)
- MAGED1 (MAGE family member D1)
- BCL2 (BCL2 apoptosis regulator)
- P3H1 (prolyl 3-hydroxylase 1)
- ZNF655 (zinc finger protein 655)
- HNRNPUL2 (heterogeneous nuclear ribonucleoprotein U like 2)
- SESN3 (sestrin 3)
- VASH2 (vasohibin 2)
- STK26 (serine/threonine kinase 26)
- MTA3 (metastasis associated 1 family member 3)
- STAU1 (staufen double-stranded RNA binding protein 1)
- CPEB4 (cytoplasmic polyadenylation element binding protein 4)
- NANP (N-acetylneuraminic acid phosphatase)
- KMT2D (lysine methyltransferase 2D)
- RPL18A (ribosomal protein L18a)
- RHOA (ras homolog family member A)
- MMACHC (metabolism of cobalamin associated C)
- ANKFY1 (ankyrin repeat and FYVE domain containing 1)
- JADE2 (jade family PHD finger 2)
- ZNF107 (zinc finger protein 107)
- TUBGCP3 (tubulin gamma complex component 3)
- TERF2 (telomeric repeat binding factor 2)
- RAC1 (Rac family small GTPase 1)

Targets supported by qPCR (1):
- CARD10 (caspase recruitment domain family member 10)
